Organism: Macaca mulatta
Source: Gene Ontology annotations
Aspect: cellular component
Evidence codes: IEA electronic annotation

Genes annotated directly (2):
- IGF1R (insulin like growth factor 1 receptor): part of, IEA
- MAP3K5: part of, IEA

Further genes annotated to more specific terms (143):
- CCNJ (cyclin J)
- SNW1 (SNW domain containing 1)
- CDK12
- PRKAG1
- ATG101 (autophagy related 101)
- CAB39 (calcium binding protein 39)
- CDK13
- PARD3 (par-3 family cell polarity regulator)
- XRCC6 (X-ray repair cross complementing 6)
- GTF2H1 (general transcription factor IIH subunit 1)
- MED13 (mediator complex subunit 13)
- CDK4
- XRCC5 (X-ray repair cross complementing 5)
- CCNO (cyclin O)
- PYCARD (PYD and CARD domain containing)
- CCNG2 (cyclin G2)
- CDK18
- MED12 (mediator complex subunit 12)
- CDK5R1
- CCNC (cyclin C)
- CDC7 (cell division cycle 7)
- LAS1L (LAS1 like ribosome biogenesis factor)
- PRKCI
- PHKG1
- CDK14
- PHKB
- PHKA2
- CDK6
- CCNK (cyclin K)
- CCNG1 (cyclin G1)
- AMHR2 (anti-Mullerian hormone receptor type 2)
- TGFBR2 (transforming growth factor beta receptor 2)
- PRKAG2
- CKS2
- CCNA1 (cyclin A1)
- GTF2H5 (general transcription factor IIH subunit 5)
- GTF2H2 (general transcription factor IIH subunit 2)
- STRADA (STE20 related adaptor alpha)
- CCNL2 (cyclin L2)
- PRKAR2B
- INSR (insulin receptor)
- PRKAA2
- ATG13 (autophagy related 13)
- CDK11
- LOC701413
- GTF2H4 (general transcription factor IIH subunit 4)
- KIAA1614 (KIAA1614)
- PRKG2
- CCNI2 (cyclin I family member 2)
- PRKAG3
- CCNT2 (cyclin T2)
- GTF2H3 (general transcription factor IIH subunit 3)
- TAB1
- TAB2
- MNAT1
- CCNY (cyclin Y)
- CDK19
- CDK8
- ERC1 (ELKS/RAB6-interacting/CAST family member 1)
- ERCC3 (ERCC excision repair 3, TFIIH core complex helicase subunit)
- MAP3K7
- CDK1
- CCNQ (cyclin Q)
- CCNB2 (cyclin B2)
- CCNJL (cyclin J like)
- CDKN2D
- CDK7
- ZBTB7A (zinc finger and BTB domain containing 7A)
- UVRAG (UV radiation resistance associated)
- CDK15
- CDK5R2
- ULK1
- TBC1D5 (TBC1 domain family member 5)
- CCNF (cyclin F)
- STK11
- PRKAR1A
- AKAP14 (A-kinase anchoring protein 14)
- CDK16
- PHKA1
- CCNB1 (cyclin B1)
- PRKAR2A
- PRKAA1
- AMH (anti-Mullerian hormone)
- CSNK2A1
- PRKAB1
- C9orf72 (C9orf72-SMCR8 complex subunit)
- CCNE1 (cyclin E1)
- STRADB (STE20 related adaptor beta)
- ACVR1 (activin A receptor type 1)
- DBF4B (DBF4 zinc finger B)
- SMG1
- PARD6B (par-6 family cell polarity regulator beta)
- PRKACA
- TRIM40 (tripartite motif containing 40)
- CCNL1 (cyclin L1)
- ACVR2B (activin A receptor type 2B)
- TAB3
- CKS1B
- CDK3
- CDK5
- ERCC2 (ERCC excision repair 2, TFIIH core complex helicase subunit)
- CDK17
- PHKG2
- PRKACG
- CHUK
- CNPPD1 (cyclin Pas1/PHO80 domain containing 1)
- PRKX
- CCNT1 (cyclin T1)
- TGFBR1 (transforming growth factor beta receptor 1)
- CSNK2A2
- IKBKB
- RAF1
- DBF4 (DBF4 zinc finger)
- PCNA (proliferating cell nuclear antigen)
- ACVR1C (activin A receptor type 1C)
- PRKDC
- CDK9
- PRKAB2
- CCNH (cyclin H)
- SMG9 (SMG9 nonsense mediated mRNA decay factor)
- SMCR8 (SMCR8-C9orf72 complex subunit)
- PARD6G (par-6 family cell polarity regulator gamma)
- DAPK1
- RB1CC1 (RB1 inducible coiled-coil 1)
- IKBKG
- CCNB3 (cyclin B3)
- PRKACB
- SESN2 (sestrin 2)
- F6ZX38
- CCNA2 (cyclin A2)
- SMG8 (SMG8 nonsense mediated mRNA decay factor)
- RB1 (RB transcriptional corepressor 1)
- CCNE2 (cyclin E2)
- IFIT5 (interferon induced protein with tetratricopeptide repeats 5)
- CCND1 (cyclin D1)
- INSRR (insulin receptor related receptor)
- PARD6A (par-6 family cell polarity regulator alpha)
- CCNI (cyclin I)
- PRKAR1B
- ACVR1B (activin A receptor type 1B)
- CDKN1A
- CSNK2B
- CCND3 (cyclin D3)

GO term: protein kinase complex
A protein complex which is capable of protein kinase activity.
Identifier: GO:1902911
Parent terms: is a transferase complex, transferring phosphorus-containing groups
Child terms with annotated genes: insulin receptor complex (3); nucleotide-activated protein kinase complex (10); Las1 complex (1); serine/threonine protein kinase complex (133)
